Relations of Homo sapiens PPIAL4D in curated interaction databases, through Pathway Commons

PPIAL4D interacts with PPIAL4G (IntAct) [PMID 28514442]; SGK1 (IntAct) [PMID 17353931].